microRNA set: GO0031398 positive regulation of protein ubiquitination
Species: Homo sapiens
Database: miEAA, miRWalk GO mature

microRNAs (75):
- hsa-miR-214-3p
- hsa-miR-193b-3p
- hsa-miR-375-3p
- hsa-miR-374b-5p
- hsa-miR-149-5p
- hsa-miR-212-3p
- hsa-let-7b-5p
- hsa-miR-196a-5p
- hsa-miR-146a-5p
- hsa-miR-221-3p
- hsa-miR-17-5p
- hsa-miR-100-5p
- hsa-miR-124-3p
- hsa-miR-192-5p
- hsa-miR-26b-5p
- hsa-miR-1914-5p
- hsa-miR-330-5p
- hsa-miR-1-3p
- hsa-miR-92a-3p
- hsa-miR-215-5p
- hsa-miR-125a-5p
- hsa-miR-7-5p
- hsa-miR-33a-5p
- hsa-miR-99b-3p
- hsa-miR-19b-3p
- hsa-miR-424-5p
- hsa-miR-155-5p
- hsa-miR-130b-3p
- hsa-miR-103a-3p
- hsa-miR-32-5p
- hsa-miR-484
- hsa-miR-548b-3p
- hsa-miR-216a-5p
- hsa-miR-378a-3p
- hsa-miR-505-3p
- hsa-miR-217-5p
- hsa-miR-98-5p
- hsa-miR-615-3p
- hsa-miR-93-3p
- hsa-miR-30c-5p
- hsa-miR-125b-5p
- hsa-miR-296-3p
- hsa-miR-550a-3p
- hsa-miR-340-5p
- hsa-miR-205-5p
- hsa-miR-25-3p
- hsa-miR-30a-5p
- hsa-miR-181a-5p
- hsa-miR-328-3p
- hsa-miR-106a-5p
- hsa-miR-769-3p
- hsa-miR-505-5p
- hsa-miR-744-5p
- hsa-miR-186-5p
- hsa-miR-760
- hsa-miR-182-5p
- hsa-miR-99a-5p
- hsa-miR-128-3p
- hsa-miR-15a-5p
- hsa-miR-339-5p
- hsa-miR-15b-5p
- hsa-miR-24-3p
- hsa-miR-320a-3p
- hsa-miR-31-5p
- hsa-miR-320c
- hsa-miR-16-5p
- hsa-miR-188-5p
- hsa-miR-218-5p
- hsa-miR-34a-5p
- hsa-miR-335-5p
- hsa-let-7c-5p
- hsa-miR-365a-3p
- hsa-miR-877-3p
- hsa-miR-122-5p
- hsa-miR-21-5p
